Organism: Mus musculus
Source: Gene Ontology annotations
Aspect: biological process
Evidence codes: IMP mutant phenotype

Genes annotated directly (4):
- Atg7 (autophagy related 7): acts upstream of or within, IMP PMID:24550300
- Atg5 (autophagy related 5): acts upstream of or within, IMP PMID:24550300
- Atg16l1 (autophagy related 16 like 1): acts upstream of or within, IMP PMID:24550300
- Atg16l2 (autophagy related 16 like 2): acts upstream of or within, IMP PMID:24550300

GO term: negative stranded viral RNA replication
A viral genome replication process where the template genome is negative stranded, single stranded RNA ((-)ssRNA).
Identifier: GO:0039689
Synonyms: (-)ss viral RNA replication
Parent terms: is a viral RNA genome replication
